# mucopolysaccharidosis

Organism: Danio rerio
Source: Alliance of Genome Resources disease annotations
Evidence codes: IEA electronic annotation

A lysosomal storage disease that involves the accumulation of glycosaminoglycans in the tissues and their excretion in the urine.

Associated genes (3):
- hyal1 (hyaluronidase 1): implicated via orthology, IEA based on HYAL1 (Hsa)
- arsg (arylsulfatase G): implicated via orthology, IEA based on Arsg (Mmu)
- vps33a (VPS33A core subunit of CORVET and HOPS complexes): implicated via orthology, IEA based on VPS33A (Hsa)

Further genes annotated to more specific terms (16):
- naglu (N-acetylglucosaminidase, alpha)
- gnsb (glucosamine (N-acetyl)-6-sulfatase (Sanfilippo disease IIID), b)
- arsk (arylsulfatase family, member K)
- si:dkey-192p21.6 (si:dkey-192p21.6)
- galns (galactosamine (N-acetyl)-6-sulfatase)
- sgsh (N-sulfoglucosamine sulfohydrolase (sulfamidase))
- arsb (arylsulfatase B)
- idua (alpha-L-iduronidase)
- hgsnat (heparan-alpha-glucosaminide N-acetyltransferase)
- ids (iduronate 2-sulfatase)
- ccl38.6 (chemokine (C-C motif) ligand 38, duplicate 6)
- tnfa (tumor necrosis factor a (TNF superfamily, member 2))
- gusb (glucuronidase, beta)
- glb1 (galactosidase, beta 1)
- gnsa (glucosamine (N-acetyl)-6-sulfatase a)
- coasy (Coenzyme A synthase)

Identifier: DOID:12798
Synonyms: mucopolysaccharidoses
Parent terms: is a carbohydrate metabolic disorder; is a mucinoses; is a lysosomal storage disease
Child terms with annotated genes: mucopolysaccharidosis IX (1); mucopolysaccharidosis X (1); mucopolysaccharidosis II (1); mucopolysaccharidosis VI (2); mucopolysaccharidosis III (7); mucopolysaccharidosis I (1); mucopolysaccharidosis type VII (1); mucopolysaccharidosis IV (3)
